Set: MP_DECREASED_INTERLEUKIN_23_SECRETION
Species: Mus musculus
Database: MSigDB 2026.2.Mm, Mammalian Phenotype Ontology
Description: reduction in the production or release of a heterodimeric cytokine that plays a role in innate and adaptive immune responses; it is produced by dendritic cells, macrophages and a variety of other immune cells
Exact source: MP:0008691

Members (5):
- Card9 (caspase recruitment domain family, member 9)
- Clec4n (C-type lectin domain family 4, member n)
- Fastk (Fas-activated serine/threonine kinase)
- Fcer1g (Fc receptor, IgE, high affinity I, gamma polypeptide)
- Muc5b (mucin 5, subtype B, tracheobronchial)
